# Dref (DNA replication-related element factor) (part 3 of 3)

Organism: Drosophila melanogaster
Source: GTRD 18.06
Method: at least one ChIP-seq meta-cluster of the factor in the promoter, -1000 to +100 bp from the transcription start site

Bound genes, continued:
CG11263, CG32243, CG34210, FucTD, Nop60B, tinc, CG3036, cid, CG15528, cher, Or2a, RIOK2, Flad2, CG17162, CG15450, lncRNA:CR44756, CG15025, uzip, Pms2, CG12123, Mdr49, CG33080, Grip, Srp19, Boot,
Ptp4E, Vps8, CG3907, CG33116, lncRNA:CR45339, CG13654, CG9062, qin, CG14313, CG6878, CG42553, Surf4, CG6428, Hmgcr, lncRNA:CR44593, gpp, Ate1, FBgn0266421, CG9406, Rpt6, MsR2, RpL13, lncRNA:CR43496, asRNA:CR45612, CR43240,
H, PI31, Bre1, GCS2alpha, Tsp42Ef, dock, CG11837, Herp, RpL28, CG32814, sno, Vps29, Sf3b3, ATPsynB, lncRNA:CR43821, CG7987, P5CDh1, CG10646, CG3650, tRNA:Lys-CTT-1-5, Csl4, heph, CG15082, CG3358, CG7142,
Ctl2, SMC5, CG10098, FBgn0036660, CG15027, Swip-1, CG17005, e(y)2b, timeout, lncRNA:CR44482, mts, CG13380, Ndc80, RpS27A, lncRNA:CR45457, D19A, Hat1, Pex11c, Dcr-2, CG2926, CG15247, CG34217, CG1542, Ir25a, del,
Spn55B, Prx3, step, Ugt36A1, CG7720, HIP, Wdr59, scrib, kud, Nf-YB, CG10467, tRNA:Gly-GCC-1-6, Ubi-p5E, lncRNA:CR44885, CG34348, Pdhb, CG7460, CG13748, lncRNA:CR44218, Ras85D, lncRNA:CR46236, RhoGEF3, lncRNA:CR43130, Strn-Mlck, Wnk,
CG17985, Oat, tld, nmo, CG8064, CG4998, Pex10, BuGZ, CG43740, CG15439, Ugt35B1, Pka-R1, lncRNA:CR43907, CG43668, Gdap1, Elp4, Tg, tau, hd, RpL40, CG2924, CG7488, CG13581, CG8248, Sap47,
Syx1A, MED19, akirin, Sec61alpha, CG14864, CG7130, Wbp2, Cyp6a16, CG7080, LSm7, AttC, rogdi, CG1463, Idgf3, RpS28a, Tsp96F, AP-2mu, Taf9, CG15073, SppL, CG43795, tRNA:His-GTG-1-2, CG32425, Irp-1A, CG11825,
CG7707, CG2017, Gip, CG9294, MKP-4, tRNA:Gly-TCC-1-3, lncRNA:CR45674, PK2-R1, CG31467, lncRNA:CR44489, sima, DnaJ-1, wcy, UQCR-11, CG31998, CG13177, Maf1, PolQ, Oxp, Hmg-2, Osi21, CG33331, CG13946, lncRNA:CR43489, Mkk4,
CkIIbeta2, CG7335, DCX-EMAP, CG11035, CG42324, muc, Trl, FBgn0265626, CG14629, mRpS11, vimar, Iru, Septin5, Spred, GstD7, CG3085, pre-mod(mdg4)-I, Spn77Bb, CG34222, vas, CG14646, mRpL52, CG3505, CG32533, eIF4E6,
snoRNA:Psi28S-3385a, Spt, CanB, pre-mod(mdg4)-O, kat80, dpy, CG1532, Paip2, Cdc2rk, CG9920, CG6927, CG14757, CG5455, Cka, CR31032, RpS23, Dci, DppIII, Tsp86D, Lst8, sta, CG5327, Ir60b, Orp8, drd,
CG6628, CG3520, FBgn0025683, asRNA:CR45209, Jhbp1, ATPsynF, Lasp, Plekhm1, Gug, PolD1, Trmt6, Ddc, CG43449, CecC, dpr2, Cpr76Ba, ppk19, CG30371, cpa, CG10038, CG18731, CG8399, Ugt302C1, Cht2, Snx3,
CG31681, CG11131, Arfrp1, beat-Ia, CG31546, bbg, fng, mtDNA-helicase, CG11076, Cks85A, awd, CG6693, CHES-1-like, tow, CG3088, lncRNA:CR44938, Uhg5, CG2150, Ack-like, exu, Galphao, Impbeta11, CG43112, asRNA:CR43257, lncRNA:CR45039,
bin3, Pfdn5, Mmp1, Ire1, Fbw5, Sirt1, CG10222, CG9175, CG11760, Dph4, FLASH, lncRNA:CR46132, BubR1, Pxt, dmt, brv3, FBgn0030170, tRNA:Leu-TAA-4-1, Pak, Ddr, TwdlV, CG15011, alpha-Spec, asRNA:CR46005, SH3PX1,
CCHa2-R, CG16787, CG12375, Amph, CG10494, Tpl94D, cmet, alpha-Man-IIa, Dhc64C, smg, RanBP3, CG8613, CG9393, Mcm5, MnM, CG16896, Hel25E, Hmgs, Tsen34, lncRNA:CR44991, CG10731, Regnase-1, CG16812, EloB, RpS24,
CG17834, Rai1, msi, CG31156, CG3823, CG2975, Flo2, lncRNA:CR44744, CG18641, sncRNA:838, fbl, fray, Bruce, asRNA:CR43614, Strip, larp, Tbp, CG1622, 5PtaseI, Plc21C, enc, kel, Nasp, CG43737, Ran-like,
DIP-epsilon, CG42496, Lamtor2, PolE1, lncRNA:CR43421, Sec13, PolG2, Nse1, CG13319, AstA-R1, Nepl10, CR44706, fzo, CG15412, Andorra, CG30096, Inx3, Pldn, Vps50, Edg84A, FBgn0082953, Las, CG42232, tRNA:Ser-AGA-2-1, BRWD3,
bonsai, bigmax, lncRNA:CR45727, CG7582, lncRNA:CR45297, Reps, CG3038, eIF3l, HBS1, Osbp, sstn, asRNA:CR45396, Dgk, CG9630, Fbl6, dachs, p23, Ppt1, Cdc42, mTerf3, sina, fand, CG42391, ND-15, CG34231,
CG13917, net, Try29F, bnl, Ppcs, asRNA:Eig63F-2, CG12986, CG14721, Cyt-c1L, CG1640, CG9396, Pi3K21B, lncRNA:CR44430, lncRNA:CR45424, CG17002, MCPH1, Scp2, Npc2g, VhaM9.7-b, Nup44A, tRNA:Ile-AAT-1-4, aop, E(spl)m3-HLH, sbm, Hmgcl,
Nadk2, Abd-B, lncRNA:CR44274, tRNA:Val-AAC-2-3, CG10418, CG17019, Pask, CCHa1-R, CG8097, Pld3, CG16998, CG7840, CG2256, Src42A, mir-2496, cg, snoRNA:Tudor-SN-a, puc, CG3630, CG9775, CG16985, Tim17a1, FBgn0026370, Tdrd3, CG14321,
CG42535, stv, CG1394, CG12713, mir-281-2, CG17754, ND-B17, CG10465, asRNA:CR43898, EDTP, MED30, CG8292, tws, Ptp99A, Chc, Clc, cactin, Gga, Mlp60A, Ugt35D1, CG1637, lncRNA:CR45005, rdgB, CASK, CG1231,
lncRNA:CR45410, CG9304, uncNacbeta, Obp85a, egg, CG10211, red, plu, snRNP-U1-C, Or85d, Pif1A, CG31038, Jon65Ai, Ahcy, CG7215, Septin4, c(3)G, tko, CG11858, Tbc1d8-9, CG2772, Dbp73D, foi, alphaTub84D, lncRNA:CR46206,
CG34001, miple2, S6k, lncRNA:CR46113, Acox57D-p, vkg, CG42694, FBgn0086026, CG12213, Neb-cGP, CG14017, CG7208, G9a, CR42546, yps, CG30491, CG3927, Surf6, CG4751, RpL15, asRNA:CR44850, lncRNA:CR46119, CG9132, Rpt5, CG32767,
CtBP, CG18327, Prp8, simj, S6kII, nab, CG15432, Hasp, Ak3, Polr2H, CtsF, Nak, snoRNA:Psi18S-1389a, Adgf-B, CG14111, CG17806, Myo61F, hts, CG16865, CG13671, CG10903, sncRNA:438, Gp210, CG9240, CG32448,
scny, Sap30, Oatp58Da, CG7407, upSET, ave, Not1, CG10470, mir-1005, Su(P), asRNA:CR43425, asRNA:CR32224, Sac1, CG12171, CG14431, snoRNA:Me28S-A2589a, Mettl3, Tsp33B, CG34250, Ppt2, UBL3, RpL29, lncRNA:CR44458, Akr1B, CG13373,
Orc3, CG8405, CG10257, Mob3, Girdin, BigH1, solo, CG3760, Dp1, lncRNA:CR32218, CG43335, SmD1, meng, pasi1, Naa60, CG9875, Grip84, Arl8, CG3420, CG14340, CG3253, CG3662, CG13601, by, lncRNA:CR44842,
s-cup, asRNA:CR44045, CG42663, Pez, Rpp30, Adsl, beta-Man, asRNA:CR45873, Vlet, hry, CG14339, snoRNA:Me28S-G2173, blw, wek, cm, Ns1, CG11898, Tfb5, l(3)72Dn, Sqor, Liprin-beta, GATAd, MAN1, Sec16, CG12379,
Dbct, HP1b, Cyp317a1, NHP2, CG33223, CG13334, Vsp37A, osy, CG15561, e(y)3, CG14655, CG43072, grnd, CheB53b, CG8677, lncRNA:CR43834, CG11050, mus301, GXIVsPLA2, botv, resilin, Rs1, CG13912, lncRNA:CR43966, robls54B,
Zwilch, tef, lncRNA:CR45294, PCNA2, asRNA:CR45195, IntS11, CG17065, Polr3A, ppk28, Apt1, CG11694, CG17127, CG30380, Rab6, CG6426, snRNA:U12, nan, hb, Sys1, Tgs1, Non1, Mondo, lncRNA:CR32385, mol, l(2)05287,
LpR2, asRNA:CR44182, MED9, Ent1, CG6055, Klp68D, lncRNA:CR45537, Zdhhc8, sty, Eaf6, CG15386, CG2076, Miox, CG42749, Dora, CG9018, Cyfip, CG42505, Usp32, I-3, ttk, SoYb, rut, Ice1, scyl,
mi, glob2, neb, lncRNA:CR45475, scu, Rab5, CG17977, CG30059, Atac1, schlank, CG6785, lncRNA:CR44889, lncRNA:CR45203, HUWE1, Treh, Afg3l2, Cyp9b1, CG7379, Aldh7A1, Cmpk, NP15.6, CG5664, CG13526, COX8, stai,
CG10359, mir-318, viaf, regucalcin, mir-994, CG13733, snoRNA:Psi28S-3308, CG43124, CG6163, lncRNA:CR44103, CG11983, Gasp, CG7011, mir-968, Taz, CG32500, RpS5a, CG9222, snoRNA:U49:66Db, asf1, CG1146, snoRNA:Psi28S-1232, CG16972, dome, Dhdds,
TFAM, wash, Hem, Echs1, Cpr67Fb, CG11562, capt, CG4927, CG6005, Myb, M7BP, NFAT, asRNA:CR45549, CG4281, CG32579, mir-2501, CG17786, asRNA:CR45890, mir-33, subdued, Coq7, CG32808, unc-104, AMPKalpha, CG6813,
Uba4, CG34174, CG1663, Eglp4, lncRNA:CR44865, Nbr, Ugt303B2, Ns4, Tmem43, Nrg, HnRNP-K, CG5171, kat-60L1, CG34417, PAN2, tRNA:Pro-AGG-1-6, tey, Arp53D, Rala, waw, lncRNA:CR43918, CG6959, Vps24, Lsd-1, CG3226,
mRpL55, LpR1, CG7083, janA, lncRNA:CR45921, CG34290, mEFTs, obe, CG7368, Cad96Ca, Vps26, Rrp47, sip1, CG1703, PCID2, Arf1, ncm, Fancd2, CG32267, Manf, NetA, FBgn0037726, VhaSFD, lncRNA:CR43298, CG4789,
CG30344, Gbeta13F, CG42488, JIL-1, CG6195, Trc8, CG15912, bun, CG18213, CG14913, CG5339, CG14450, Ucp4A, Wee1, Spt20, Non2, gol, COX4, Nup54, Fatp1, Idgf1, Pop4, Nazo, Or65a, Naus,
mub, tRNA:Leu-TAG-1-1, CG10104, CG30108, vig2, BthD, alpha-Est7, CG15456, cno, lncRNA:CR45962, Ravus, CG31612, CG30268, bip1, CG16786, Art4, lncRNA:CR45695, betaNACtes3, CG11970, vers, Hsp60A, ifc, MFS15, CG33108, lncRNA:CR45530,
CG42516, CG9631, lncRNA:CR45709, lncRNA:CR45187, CG7168, Rtel1, CG1764, lncRNA:CR45685, VhaM9.7-a, CG7950, Josd, Optix, Dek, Ac13E, spn-E, Tomosyn, Srlp, Vmat, tRNA:Trp-CCA-2-3, Pus1, CG4806, Ge-1, Npc2b, Vha16-5, ergic53,
b6, CG32576, CG9213, Atg9, hec, cbc, RpL26, Np, Cad74A, CG8008, PIG-B, CG8475, faf, mir-4950, raw, put, Stoml2, CG17234, tRNA:Glu-TTC-1-4, Eip74EF, strat, CG43861, pre-mod(mdg4)-B, CG3702, Ide,
CG6191, CG9154, lncRNA:CR44927, snoRNA:Me28S-U2134a, Spec2, mir-87, CG15084, Zip42C.1, MED18, TTLL4A, snoRNA:Irbp-a, CG8155, her, CG11699, Cdk9, PhKgamma, Mvb12, Nup205, ATPsyngamma, CG14200, CG3552, CG10948, betaGlu, snoRNA:Psi18S-1295, VhaAC45,
Tusp, Nep7, tRNA:His-GTG-1-3, CR14117, TTLL4B, indra, CG17746, CG6511, Epg5, tRNA:Val-CAC-1-1, CG5815, Prosap, ASPP, Ctr1B, CG4174, Nep1, Evi5, Lar, CG14610, Sfp24F, Trxr1, CG33494, Atox1, FBgn0038035, flw,
CG10177, Diedel, Snup, Tap42, Zw, CG2887, CG10802, CG11396, FBgn0033359, Ubqn, CG30467, Vinc, CG17625, CG9215, mtSSB, dpr17, Sse, Rh7, CG3955, shv, CG31358, CG18262, mRpL38, FBgn0037645, TM9SF2,
Sec24CD, CG5555, Ube4B, Lerp, tRNA:Gly-GCC-2-1, CG18585, 14-3-3epsilon, CG5521, CG14443, CG45084, Polr2D, asRNA:CR45623, trsn, CG15653, CG7120, CG14720, CG14265, CG43102, Ankle2, Dus3, slmo, ap, Ccp84Af, mRpL10, eEF2,
Axs, Wdr33, CG46314, ana2, Idi, CG30089, lncRNA:CR45212, asRNA:CR45142, FBgn0050456, CG33722, CG32483, MagR, Arp1, ck, tRNA:Lys-CTT-2-1Psi, Dhx15, Fuca, Vm32E, Meics, RPA1, CG17219, Set1, CG34212, ari-1, Sr-CII,
shop, CG13801, Stacl, slbo, nwk, CG34201, mEFTu1, PolD3, ATbp, eas, CG13689, Vha13, stmA, Pomp, CG43851, drosha, SMC3, Lsm10, Cdk2, Pfdn1, ssx, lncRNA:CR45670, plx, CG32686, Dd,
RapGAP1, rho-4, tRNA:Leu-CAG-1-1, asRNA:CR43467, lncRNA:CR44316, RagC-D, phol, FBgn0266526, CG14985, CG14561, Prat, Idgf5, Son, bero, Usp2, bab2, CG42495, CG1416, CG32452, lncRNA:CR46085, Caper, CG18508, pcx, sfl, CG31279,
CycY, CG11334, CG3526, CG9636, Kul, Nrk, lncRNA:CR45386, asRNA:CR44896, CG32590, Su(var)3-3, Cdc37, mir-2497, FBgn0083984, Naa80, CG3008, CG43066, Grx3, xit, CG43341, lncRNA:CR46122, snoRNA:2R:9445205, mir-3645, janB, Arl4, CG5013,
CG12490, CG11779, ecd, meso18E, CG42268, CG43342, pll, ec, lok, stan, tRNA:Glu-CTC-3-3, Tl, CG7607, Ssl2, Suv3, CCT6, FBgn0015393, CG15458, CG8870, CG7289, Vha55, Xrcc2, lncRNA:CR42765, unk, Scgbeta,
Mmp2, Prtl99C, lncRNA:CR44478, lncRNA:CR45184, Tsf1, wuc, Kat60, CG33062, GluRS-m, rgr, FBgn0086047, SdhCL, Ser8, Cul5, FBgn0265191, lncRNA:CR44177, CG2852, Nubpl, CG6179, Myo31DF, CG9784, CG43348, Dsp1, cyst, FBgn0264751,
mir-932, Coq9, Drep2, PolA2, Rabex-5, TP53INP, CG6345, lncRNA:CR44830, hng1, dop, Sou, FBgn0001981, Aps, MFS3, Socs44A, Pgant9, Nmdmc, FucTC, kek5, AkhR, CG3500, CG9205, Nt5c, CG42304, lncRNA:CR45893,
tRNA:Phe-GAA-1-5, Piezo, CR44659, Ubc10, Dh44-R2, wntD, lncRNA:CR45660, bmm, CG7483, Glys, Orai, Alp13, Moca-cyp, Ehbp1, Prosbeta2, CG14427, Cep135, Gyc76C, lncRNA:CR44354, asRNA:CR44031, Rack1, RyR, Cat, CG7910, ssp3,
Enoph, Vha100-2, tok, CG9173, CG12948, kri, Ogdh, lncRNA:CR45531, Fmo-2, lncRNA:CR44904, Lrch, beat-Va, eIF3a, CG12081, Wnt2, Hrb27C, t-Grip91, Grip75, FeCH, Gint3, Polr3D, Vha68-2, CG8152, Zn72D, retn,
fz2, CG6583, modSP, Acph-1, Glo1, CG14322, SdhD, lncRNA:CR43958, pre-mod(mdg4)-H, CG34253, mura, eRF3, CG34133, Arpc3B, lncRNA:CR45030, lncRNA:CR44730, AP-1-2beta, CG6425, CG9485, Mitofilin, CG32572, CG3764, cdi, BBS1, hwt,
CG7968, Klp3A, lncRNA:CR45204, CG6621, Ars2, CG14135, CG10669, Sec6, CG31204, FBgn0259979, CG31223, fzy, lectin-22C, CG9399, cn, HLH4C, lncRNA:CR43832, Tmem131, Dredd, mir-281-1, Shawn, Polr1E, CG42233, asRNA:CR45160, FBgn0261014,
sncRNA:184, CalpA, Lim1, GlcAT-P, Sxl, lncRNA:CR43302, Den1, CG13005, CG3770, snoRNA:M, asRNA:CR46256, Gabat, CG30120, CG5323, ebd1, Dyb, dnt, CG14752, SmD2, CG43229, CG8414, ana1, CG13690, mRpS23, Tmtc3,
Vav, CG1024, CCT5, Kdm4B, PheRS-m, mir-10, Dp, CG7546, CG4611, drpr, CG44001, CG14613, CG14965, CalpC, mir-4962, CG8032, CG32112, hpRNA:CR33940, S2P, Ir76a, FBgn0044510, Fit1, ND-MWFE, mRpL9, ebi,
TBC1D5, fmt, CG9380, c12.1, CG5913, CG5592, CG1360, Eip63F-1, CG32547, Bka, mRpS14, Ccp84Ac, CG45100, ClC-a, CG31922, Cog4, cola, CG11353, CG1789, CG1850, Uch-L5, asRNA:CR44053, Alg12, Pal1, EloC,
CG11350, Cdc6, Bcat, CG4565, U2af38, CG7714, MESR6, phtf, lncRNA:CR43892, CG7029, eIF1A, Pde6, CG17359, CG31344, CG1239, CG14931, RpLP0-like, asrij, TfIIFalpha, Nmnat, beat-VII, Use1, CG14402, CG10137, HDAC6,
CG9992, sens-2, PIG-H, Gcn2, CG30484, Charon, CG42561, lost, CG30338, CG11756, lncRNA:CR44415, AIMP2, Cnx99A, mRpL35, CG4267, CG3652, Vps4, CG4991, Tmem18, Osi5, Mtr4, out, RpL30, CG2698, CG13972,
CG14312, GNBP3, magu, conv, mir-4983, wge, Pink1, Usp14, Bet3, CG4455, Ttc1, br, Hacd2, Hexim, lncRNA:CR44068, Vajk1, mus201, CG14507, CG43054, Hyls1, CG4452, CG14286, Acox3, CG2267, Dhit,
CG10516, CG13344, Ote, MICAL-like, CG33964, lncRNA:CR46248, FBgn0038002, mRpL20, asRNA:CR45189, Jhbp3, CG12895, Xbp1, Obp73a, snoRNA:Psi28S-2949, CR18166, CG11413, mRpL33, sunn, CG11808, CG14252, RagA-B, CG5087, AQP, CG42637, Rok,
lncRNA:CR46156, CG34183, Ir48c, GlcAT-I, CG8312, CG1602, MED20, CstF50, Rpn7, eIF3h, Eaat2, PIG-Q, mRpS9, lncRNA:CR43801, sti, Itgbn, CG31021, CG14480, CG15625, Atxn7, ftz-f1, FBgn0265625, CG7744, a, Ir47b,
CG8209, Upf2, kraken, Sap-r, CAP, cpx, Mvd, CG7387, Cpr, PTP-ER, TyrRS-m, Abca3, CG11417, CG33947, Nt5a, Nup160, CG15651, CG33725, Sbds, 128up, sinah, snoRNA:Psi28S-3327b, CG34150, ND-24, Sobp,
tRNA:Ala-AGC-2-7, CG10376, erm, Pdk, Rbp1-like, lncRNA:CR46198, ocm, CG12746, CG1907, lncRNA:CR43857, POSH, FBgn0267912, Rrp6, CG6800, eEF1alpha1, smid, Egfr, Socs16D, Gmap, CG18324, Tmep, Sytbeta, Dok, tRNA:Pro-AGG-1-7, CG1371,
Usp10, UbcE2H, Cdk12, RpL17, CG7879, lncRNA:CR45957, CG3919, Bap111, CG12316, fra, Ran, CG16903, parvin, mtm, eg, CG11034, CG33181, CG15701, Rab10, maf-S, Sin3A, CG8087, Nepl8, RpL19, Gapdh1,
rdhB, kis, lmgA, lncRNA:CR43718, tRNA:Gly-GCC-1-12, polo, r, Ype, Oli, Lamtor4, asRNA:CR45326, Eh, Prp38, tRNA:Leu-AAG-1-2, Alg9, lncRNA:CR44209, CG7747, CG31661, CR33255, RanBPM, CG13287, CG5500, Hsepi, CG43867, qkr58E-1,
fzr2, Hr83, trr, Rlb1, pasha, Cbs, Ccdc58, CG13766, dlp, Ir94c, CG31360, bru2, Prosbeta2R1, CG15923, trus, D2hgdh, phyl, CG4282, FBgn0014002, CG14882, sosie, CG15362, sro, nudC, CG5068,
nxf4, Cog2, CG14435, sun, CG33233, veil, Trf4-1, asRNA:CR43864, eIF3d1, CG5568, CG7966, hook, Aos1, HDAC1, Hel89B, CG7137, Tm1, CG3308, Pat1, Lim3, Su(dx), loaf, CG14770, CG14834, CG5167,
HP1D3csd, ida, bark, stx, Sec10, rha, Buffy, eIF3g2, disco-r, lncRNA:CR44743, Bsg, CG1785, lectin-30A, sals, asRNA:CR43833, RpL7-like, CG7430, LSm-4, CG45092, Nelf-E, CG11052, CG42536, ClC-b, CG12605, lncRNA:CR44353,
tRNA:Gly-TCC-1-2, Ugt302E1, sm, mthl5, Mybbp1A, Src64B, Cht11, oc, Prp16, HERC2, cold, sws, comt, capu, CG2003, CG12470, CG15642, spag, CG10405, CG12204, CycE, CG9815, Traf6, CG4338, asRNA:CR46082,
promL, Akap200, CG32713, CG5532, r-l, Orc4, Cortactin, CG7148, Prip, zen, CG9921, CG14232, tRNA:Asn-GTT-1-9, wdn, SWIP, dar1, IKKepsilon, Asph, Ugt304A1, swm, CG8298, Gasz, CG34164, anox, mRpL34,
CG15536, spi, CG42512, Hex-A, CG42806, OXA1L, CG5902, Ubi-p63E, MtnB, lncRNA:CR46226, EloA, lncRNA:CR45239, tay, Egfrap, wdb, RpS29, wech, Uhg8, unc-13-4A, CycG, CG33771, Rpn2, CG5961, CG6040, CG31650,
MED28, CG16952, asRNA:CR45827, CG12609, asRNA:ASTR, snRNA:U11, Act42A, lncRNA:CR44172, CG2004, Deaf1, ssp5, GstT3, CG11755, VhaPPA1-1, CG8420, Bro, SA1, mbf1, lncRNA:CR44371, RpLP2, Cox17, kra, tRNA:Thr-AGT-1-4, CG6602, prod,
Mat1, tRNA:Trp-CCA-2-6, DPCoAC, CG14440, CG33704, CG1946, lncRNA:CR45717, CG3163, CG30389, CG18754, Sps2, tRNA:Thr-AGT-2-1, dgt5, CG30265, CG9926, CG13707, msps, tHMG1, mRpL14, CG1468, betaNACtes5, pum, lncRNA:CR44331, CG17202, lncRNA:CR46075,
mri, CG6429, l(2)34Fd, asRNA:CR44176, Vps16B, Tmf, Aduk, tRNA:Lys-CTT-1-1, roq, lin, lncRNA:CR44886, IKKbeta, Ntf-2r, pre-mod(mdg4)-Z, Elo68beta, CG11892, CG15147, RtcB, CG8135, MED8, CG17816, IntS4, CG15375, asRNA:CR45135, blp,
CG45603, CG3880, TfIIB, Nmda1, Raf, Fpps, CG31688, asRNA:CR45264, mRpL40, SCCRO4, Mtpalpha, okr, CG42259, CG8833, Rlip, IscU, snoRNA:Me28S-G980, Bub3, CG3803, CG42697, nolo, bon, Lac, su(w[a]), asRNA:CR46058,
CkIIalpha-i3, Drat, CG44774, CG31798, Egm, hppy, Plp, lncRNA:CR44548, CG42740, Ttc19, CG31418, CG12520, mbc, CG3777, BoYb, PGAP5, lncRNA:CR43399, snoRNA:U49:66Da, CG31381, rst, CG11378, Atg8a, CG7156, CG6083, CG5787,
CG8908, Gr64e, CG3792, APP-BP1, smo, Tpst, Mlh1, Tes, Gpdh3, fs(1)Ya, lncRNA:CR44418, CG6282, cv-c, pkm, loco, snoRNA:Psi18S-176, lap, CG34116, Ibf2, Nelf-A, Thor, eEF1delta, CG8490, Tektin-A, ReepB,
Cse1, Lhr, smash, cpb, Crag, CG14414, daw, CG33332, sced, mRpL51, CG9147, Ih, CG8142, CG43731, Usp5, amrt, Sans, Unc-115a, ScsbetaG, asRNA:CR45714, CG2991, mir-4957, TpnC73F, SelG, CG18273,
CR42875, CG6700, cert, CG14511, CtsB, Aldh, RanGAP, Vha36-1, CG32073, Dpm2, CG3356, Spn42Da, CG31287, TfIIEbeta, CG14621, Oscillin, nocte, Top2, XNP, Paics, Prosalpha4, agt, D1, Xpc, asRNA:CR45822,
pre-mod(mdg4)-AA, CG9346, CG14095, mir-4942, Pp2B-14D, CG4734, CG11474, snoRNA:Psi18S-1347a, SrpRbeta, CG10333, ND-19, asRNA:CR45807, Ugt36E1, Bdp1, asRNA:CR43243, CG9922, Nlp, Naa20A, svr, Ance-2, Dhpr, FBgn0010812, Agpat4, CG11089, CG8132,
alphaKap4, CG3625, FBgn0037417, CG33510, Jheh3, P32, FBgn0262511, ara, beat-IIIc, Mp, CG12159, CG8159, Ank2, lncRNA:CR45595, MED6, mr, dx, CG10555, Rtf1, CG31810, para, JMJD4, cana, FBgn0053199, bw,
CG4598, Tina-1, lncRNA:CR43410, Atf6, CG11168, Rad23, Wnt5, CG16825, vari, CG13073, LTV1, Uhg1, CG18749, FBgn0265193, RpL27A, sr, Tif-IA, CR33222, Glut4EF, Coq2, CG10631, snoRNA:Me28S-U3344a, CG11409, CG6051, iotaTry,
Esyt2, CG6073, CG11737, par-6, Ip259, path, CG11811, Plap, CG4286, CG5681, CG34208, RpS25, EMC7, Atg16, Cyp6u1, asun, Cyp6a14, Osi12, Indy-2, CSN6, CG5003, CG13919, Rim2, Nop10, COX7AL,
CG11693, CG34457, side-VII, Sec63, RabX6, S6KL, CG10904, Obsc, Ten-a, asRNA:CR45467, Srp54, CG18596, CG5880, RfC38, LSm1, CG8360, CG6443, CG32647, Atg14, lncRNA:CR40465, ab, ETHR, PolZ2, CG18094, CG11406,
p38b, crb, CG7386, CG13084, lncRNA:CR46112, CG10602, comm2, CG13390, CG7655, nom, CtsK2, Ptip, GILT2, CG17344, Gas41, Pstk, CG46309, lncRNA:CR44056, Mekk1, side-V, inaF-A, lncRNA:CR44525, GlyRS, CG17597, CG3009,
Stt3A, CG32772, CG5346, Mov10, a6, snoRNA:Me28S-A771, CG17292, RIC-3, snf, Vml, CG33796, mldr, CG46312, lncRNA:CR44777, CG11885, Wsck, snama, CG13445, CG8944, Fpgs1, Ns3, sl, Mef2, asRNA:CR45663, Adf1,
CG12493, Hsp68, CG42363, Bicra, Rheb, pst, tRNA:Ser-GCT-2-4, ZnT63C, CG3176, CG13014, CG9588, Socs36E, Nup62, Mink, CG42788, CG31800, CG13097, Rbcn-3A, otp, mys, Hmt4-20, borr, Mt2, jb, CG6178,
lectin-46Ca, SMC6, Ptpmeg2, Rsbp15, coil, Gyc89Db, CG14115, Fie, dikar, CG3663, CG34404, lncRNA:CR46224, CG2200, snoRNA:Or-aca4, CG5877, Ag5r, rb, Pmm2, GlcT, kkv, Cmtr1, mRpL17, Nop17l, CG5986, mei-38,
Spps, Gcna, CG3448, lolal, Mst84Db, wda, CG13675, Acp33A, CG30413, milt, lute, Rab14, His2A:CG33865, CG33322, CG42458, Hsc70-4, Uck, CG7341, asRNA:CR43889, snoRNA:2R:9445410, Tango11, dunk, CG7646, CG4080, Shrm,
CG11815, Fas1, Kank, mfrn, CG17198, CG15535, lncRNA:CR45082, CG13088, Mocs1, NO66, CG11790, Dpm3, ATP8A, CG8728, tmod, Rrp46, mRpS35, dah, CG18343, phr, aPKC, Pep, vib, mof, CG34194,
Sirt7, Gycalpha99B, CycD, CG34461, tRNA:Val-AAC-2-1, CG4854, atl, CG43249, l(3)neo38, CG14570, Syx16, CG5098, e(r), mRpL3, Lcch3, CG6962, mei-41, CG32486, Trm7-34, m-cup, CG11777, OdsH, RpS15, mtsh, Jwa,
CG5767, CG12096, lncRNA:CR42657, Reg-5, rod, CG7246, CG10543, CG32719, sle, CG7071, CG8001, ND-49, Pdcd4, Npc2e, CG15715, Hacl, Dgp-1, RpL18A, lncRNA:CR43807, CG30056, snoRNA:Psi18S-1086, snoRNA:Or-CD8, Daxx, eIF3b, CG12448,
CG9616, FBgn0038421, DnaJ-H, moi, CG43736, Chchd3, CG12974, CG18764, CG31224, CG9135, CG42445, Rpn1, CG33217, Pex16, Polr1H, CG7133, Ercc1, CG2021, run, Ugt35E1, Veneno, CG31342, Duox, Lsm12a, CG11180,
CG43447, CG31528, asRNA:CR44866, lncRNA:CR44936, orb, ATPsynE, tRNA:Pro-CGG-2-3, CG44303, BORCS7, ND-75, hyd, stl, Sas-4, snoRNA:Me28S-U2134b, mir-3643, Klp67A, CG6923, Tgi, CG30461, CG11791, achi, CG8569, Fbxl4, Pits, jagn,
dlg1, Ggamma1, CG34442, Nopp140, SoxN, osp, BckdhA, hth, pps, CG33784, NUCB1, wapl, ash2, CG12517, mRpL45, asRNA:CR44690, Usp47, tna, CG2217, Inx5, CG9166, Tlk, TBC1D23, CG15435, CG30203,
shams, CG30379, ksh, fru, Rhau, p130CAS, CG2211, Tsp, alph, eEFSec, CG5516, Spase25, Hyccin, Mlf, Prosalpha7, snoRNA:MeU6-A47, Spase22-23, CG3862, Octbeta1R, CG31743, Sulf1, Alg7, CG1958, MCTS1, CG9776,
FBgn0001974, CG15365, CG30403, exex, MRG15, Tim17b, CSN7, CG4949, Pgant7, Stim, CG44194, Dph2, crok, CheA29a, CG12896, sofe, asRNA:CR44019, lncRNA:CR43856, bchs, Prosalpha6, Psf2, unc-119, lncRNA:CR43811, CG10984, MFS16,
lncRNA:CR45730, lncRNA:CR43144, REG, Max, lncRNA:CR44289, bbc, Fbp1, CG43783, Cyp4d8, CG14810, ix, lncRNA:CR46019, CG7519, snoRNA:Or-aca2, PAPLA1, CG13339, dUTPase, CG1737, CG33923, Pph13, CG45089, CG5214, CG10581, CG43078, lncRNA:CR45913,
FBgn0050497, jigr1, mir-2499, shd, CG17508, CG8500, CG11883, asRNA:CR45121, CG6569, Tango4, tRNA:iMet-CAT-1-4, CG7328, l(3)04053, Dus1, CG13046, CG17343, sncRNA:CR43603, CG1103, Ku80, CG31808, CG6650, CG2162, CG31174, CG14785, whd,
GckIII, CG16736, CG18766, CG9777, CG2321, alpha-Catr, mir-4963, CG11560, Cbp20, CG16756, hoe2, RpS9, crol, Bug22, Teh1, JhI-21, tRNA:Ala-AGC-2-6, CG6220, Lmpt, Cul6, RpL5, mRpL39, CG13640, SmydA-8, CG31111,
Taf1, CG6656, Neurochondrin, CG1648, eIF2Bgamma, Sox14, HisRS, lncRNA:CR43973, CG11191, prd1, lncRNA:CR44292, cdm, iPLA2-VIA, snoRNA:Psi28S-3305c, PGAP2, lncRNA:CR45474, Rnf146, Sdc, CG1407, fal, CG33672, Pino, Spn85F, wac, brat,
AGO1, INPP5E, CG30184, Mdh1, Fpgs2, tRNA:Ser-GCT-2-2, tRNA:Cys-GCA-1-3, lncRNA:CR45183, CG42523, CG4502, geko, CG18480, CG34315, TBPH, CG6652, RNaseX25, lncRNA:CR44016, Crtc, gny, CG1571, futsch, lncRNA:CR44111, Dab, Det, Bx42,
Nost, syd, Dg, Nepl3, mthl14, ND-B14.5B, CG14207, lncRNA:CR45478, CG11788, CG7201, FBgn0003888, Elp3, tomboy40, slgA, esn, Tsp42Er, CG11444, CG12299, Acat1, CG12991, Tsp66E, lncRNA:CR46001, CG8547, CG14072, Alp10
